protein/peptide accumulation: decreased (N-(3-oxododecanoyl)-L-homoserine lactone)
Saccharomyces cerevisiae S288C, Saccharomyces Genome Database phenotype annotations

Parent terms: is a protein/peptide accumulation: decreased

Genes whose perturbation gives this phenotype (1):
- MSN4 (stress-responsive transcriptional activator MSN4): null, classical genetics, decrease in the general stress response elicited by Pseudomonas aeruginosa autoinducer N-(3-oxododec PMID:34603220
